Organism: Drosophila melanogaster
Source: Gene Ontology annotations
Aspect: biological process
Evidence codes: IDA direct assay

Genes annotated directly (1):
- Dsp1 (Dorsal switch protein 1): involved in, IDA PMID:9003783

GO term: negative regulation of RNA polymerase II transcription preinitiation complex assembly
Any process that stops, prevents, or reduces the frequency, rate or extent of RNA polymerase II transcriptional preinitiation complex assembly.
Identifier: GO:0017055
Synonyms: down regulation of RNA polymerase II transcriptional preinitiation complex assembly; down-regulation of RNA polymerase II transcriptional preinitiation complex assembly; downregulation of RNA polymerase II transcriptional preinitiation complex assembly; negative regulation of RNA polymerase II transcriptional pre-initiation complex assembly; negative regulation of RNA polymerase II transcriptional pre-initiation complex biosynthesis; negative regulation of RNA polymerase II transcriptional preinitiation complex assembly
Parent terms: is a negative regulation of protein-containing complex assembly; is a regulation of RNA polymerase II transcription preinitiation complex assembly; is a negative regulation of transcription initiation by RNA polymerase II
Regulates: negatively regulates RNA polymerase II preinitiation complex assembly
